# PSMD10

Organism: Homo sapiens
Source: Enrichr library huMAP
Set type: proteins that physically interact with the named protein or belong to its complex
Resource: http://proteincomplexes.org/

Genes (16):
PSMD1 PSMD2 PSMD8 PSMD12 PSMD7 PSMC6 PAAF1 UCHL5 USP14 PSMC2 PSMD14 PSMD4 PSMC3 PSMD3 PSMC1 PSMD13
